Gene list: ap-2 adaptor complex
Species: Homo sapiens
Database: Harmonizome dataset GO Cellular Component Annotations 2015
Description: A heterotetrameric AP-type membrane coat adaptor complex that consists of alpha, beta2, mu2 and sigma2 subunits, and links clathrin to the membrane surface of a vesicle; vesicles with AP-2-containing coats are normally found primarily near the plasma membrane, on endocytic vesicles. In at least humans, the AP-2 complex can be heterogeneric due to the existence of multiple subunit isoforms encoded by different alpha genes (alphaA and alphaC). (Gene Ontology, GO_0030122)
Link: http://amigo.geneontology.org/amigo/term/GO:0030122
Set type: cellular component

Genes (11):
- AP2A1 (adaptor related protein complex 2 subunit alpha 1)
- AP2A2 (adaptor related protein complex 2 subunit alpha 2)
- AP2B1 (adaptor related protein complex 2 subunit beta 1)
- AP2M1 (adaptor related protein complex 2 subunit mu 1)
- AP2S1 (adaptor related protein complex 2 subunit sigma 1)
- EGFR (epidermal growth factor receptor)
- EPS15 (epidermal growth factor receptor pathway substrate 15)
- LDLRAP1 (low density lipoprotein receptor adaptor protein 1)
- PICALM (phosphatidylinositol binding clathrin assembly protein)
- SGIP1 (SH3GL interacting endocytic adaptor 1)
- TBC1D5 (TBC1 domain family member 5)
